Organism: Homo sapiens
Source: Enrichr library Elsevier Pathway Collection
Set type: genes taking part in a curated pathway
Resource: http://www.transgene.ru/disease-pathways/

Genes (11):
GUCA1A, PDE6B, PDE6A, PDE6G, GUCA1B, CNGA1, GUCY2F, SAG, RHO, CNGB1, GUCY2D

Set: Rod Photoreceptor Signaling Impairment in Retinitis Pigmentosa
